Set: CDP (HMDB01546)
Species: Homo sapiens
Database: Enrichr library HMDB Metabolites
Set type: enzymes and proteins linked to a metabolite
Resource: http://www.hmdb.ca/downloads

Genes (20):
NME7 ENTPD1 PKLR ENTPD8 PKM LOC129607 DOLK ENTPD3 RRM2B NME6 NME4 RRM1 NME2 PFKP CANT1 PFKL NME1 PNPT1 RRM2 PFKM
